GO term: regulation of leaf senescence
Species: Arabidopsis thaliana
Database: Gene Ontology annotations
Description: Any process that modulates the frequency, rate or extent of leaf senescence.
Identifier: GO:1900055
Parent terms: is a regulation of developmental process
Regulates: regulates leaf senescence
Child terms with annotated genes: negative regulation of leaf senescence (21); positive regulation of leaf senescence (22)
Aspect: biological process
Evidence codes: IDA direct assay; IEP expression pattern; IGI genetic interaction; IMP mutant phenotype; IPI physical interaction

Genes annotated directly (18):
- AT1G73980 (Phosphoribulokinase / Uridine kinase family): involved in, IMP PMID:28733390
- AT3G02790 (zinc finger (C2H2 type) family protein): involved in, IMP PMID:24151292
- AT3G27110 (Peptidase family M48 family protein): involved in, IMP PMID:27895226; IDA PMID:28534654
- AT3G52250 (Duplicated homeodomain-like superfamily protein): acts upstream of or within, IMP PMID:27873573
- AT3G52860 (mediator of RNA polymerase II transcription subunit-like protein): acts upstream of or within, IMP PMID:26195288
- AT3G58000 (VQ motif-containing protein): involved in, IPI with WRKY53 PMID:38629459
- AT3G60800 (DHHC-type zinc finger family protein): acts upstream of or within, IMP PMID:26842807
- AT5G16470 (zinc finger (C2H2 type) family protein): involved in, IMP PMID:24151292
- CLE14 (CLAVATA3/ESR-RELATED 14): involved in, IMP PMID:34530165
- CLF (SET domain-containing protein): acts upstream of or within, IGI with SWN PMID:30307069
- CPK1 (calcium dependent protein kinase 1): acts upstream of or within, IEP PMID:32111670; IGI with NAC6 PMID:32111670; IMP PMID:32111670
- HDA9 (histone deacetylase 9): acts upstream of or within, IMP PMID:27873573
- KIN10 (SNF1 kinase homolog 10): involved in, IDA PMID:28600557
- NAC083 (NAC domain containing protein 83): involved in, IGI with ATAF2 PMID:37731912
- RD26 (NAC (No Apical Meristem) domain transcriptional regulator superfamily protein): involved in, IMP PMID:29659022
- SAG21 (senescence-associated gene 21): involved in, IMP PMID:21736589
- SWEETIE (HEAT repeat-containing protein): involved in, IMP PMID:18452589
- SWN (SET domain-containing protein): acts upstream of or within, IGI with CLF PMID:30307069

Further genes annotated to more specific terms (43):
AT5G06770, PKDM7D, WRKY71, AT5G62620, AT5G22070, SAG101, TCP20, SAUR36, NAC032, GLK2, WRKY28, AT3G44160, APG7, NAC6, NAC016, AXR3, AT5G02760, RAP2.10, AT4G34540, NAC042, AT3G27930, AT3G12130, WRKY54, OASA1, ABF4,
ATB' GAMMA, NAC046, WRKY42, MAPKKK18, EDR2, FAR1, MMP, NAC3, PP2-A13, CPR5, WRKY70, BB, TCP9, FHY3, DA1, AT3G02480, MAX2, GPRI1
